Uropod
Homo sapiens, Harmonizome dataset COMPARTMENTS Curated Protein Localization Evidence Scores 2025

A membrane projection with related cytoskeletal components at the trailing edge of a cell in the process of migrating or being activated, found on the opposite side of the cell from the leading edge or immunological synapse, respectively. (Gene Ontology, GO_0001931)

Link: http://amigo.geneontology.org/amigo/term/GO:0001931
Set type: cellular component
Association: protein-cellular component associations by integrating evidence from manual literature curation
Measurement: association by literature curation

Genes (10):
- FLOT1 (flotillin 1)
- PIP5K1C (phosphatidylinositol-4-phosphate 5-kinase type 1 gamma)
- MYH9 (myosin heavy chain 9)
- SCIMP (SLP adaptor and CSK interacting membrane protein)
- DNM2 (dynamin 2)
- SELPLG (selectin P ligand)
- FLOT2 (flotillin 2)
- PIP5K1B (phosphatidylinositol-4-phosphate 5-kinase type 1 beta)
- PPP1R9B (protein phosphatase 1 regulatory subunit 9B)
- PGAP1 (post-GPI attachment to proteins inositol deacylase 1)
